Organism: Mus musculus
Source: miEAA, NPInter mature

microRNAs (27):
mmu-miR-141-3p, mmu-miR-153-3p, mmu-miR-154-5p, mmu-miR-192-5p, mmu-miR-1962, mmu-miR-200a-3p, mmu-miR-204-5p, mmu-miR-211-5p, mmu-miR-215-5p, mmu-miR-217-5p, mmu-miR-30b-5p, mmu-miR-30c-5p, mmu-miR-329-3p, mmu-miR-362-5p, mmu-miR-376b-3p, mmu-miR-448-3p, mmu-miR-452-3p, mmu-miR-5127, mmu-miR-532-5p, mmu-miR-544-5p, mmu-miR-582-5p, mmu-miR-6240, mmu-miR-6370, mmu-miR-6386, mmu-miR-708-5p,
mmu-miR-7220-3p, mmu-miR-7670-3p

microRNA set: NONMMUG027343
